# abnormality of the clavicle

Organism: Homo sapiens
Source: Harmonizome dataset GWASdb SNP-Phenotype Associations
Set type: phenotype
Association: gene-phenotype associations by manual GWAS curation
Measurement: genetic association by data aggregation from genome-wide association and other genetic association studies

Any abnormality of the clavicles (collar bones). (Human Phenotype Ontology, HP_0000889)

Genes (365):
HLA-DRA, IL23R, STAT4, TSBP1, LPP, ATG16L1, NOTCH4, TNXB, BLTP1, OTUD3, ATXN2, ITGAM, HLA-DPA1, ERBB3, BAG6, TAP2, MCCD1, CARINH, HLA-F-AS1, EHMT2, CLEC16A, HLA-DMB, C2, NAA25, CD58,
NKX2-3, ETS1, CTSH, HLA-DQA2, HLA-DQB2, HLA-DRB4, IL13, EVI5, TAGAP, ZGPAT, CFB, TRAF1, TNFRSF1A, TNFSF14, AHI1, TNPO3, LACC1, BTNL2, PUS10, TNIP1, HLA-DQA1, TNFAIP3, GSDMB, CEP43, MST1,
MMEL1, BACH2, GLIS3, ANKRD55, CD86, SIRPG, IL2RA, HLA-DMA, CCR6, CD69, IFIH1, PRKD2, CYP24A1, METTL1, CDSN, PSORS1C1, POU5F1, CTLA4, CBLB, STAT3, SP140, PTPN2, TNFSF15, TCF19, SLC30A7,
KIF1B, BANK1, RNF5, BRD2, NCOA5, SPRED2, PPT2, CDKAL1, ZMIZ1, STAT2, LOC100506459, ITLN1, JAZF1, INAVA, ATXN2L, AGAP2, HORMAD2, SBNO2, DHX16, ICOSLG, AGER, TIMMDC1, MALT1, CD247, CD6,
IGF2, PHRF1, DKKL1, MAPK1, ZNF767P, SKAP2, ICOS, RNASEL, HLA-DPB1, PXK, PLEK, PVT1, ARHGAP31, CD40, CLECL1, CD226, SPATA2, MPV17L2, MERTK, C6orf15, ADAD1, SLC15A2, UBASH3A, BATF, CIMAP1B,
IL7R, CTNNA3, MLANA, ZFP90, LOC100506047, SLC44A4, IL17REL, MACIR, FAM107A, HLA-F, RPS6KB1, KCNMA1, ZBTB46, MANBA, SOX5, PRRC2A, HSPA1L, WHR1, MGAT5, EPS15L1, SKIC2, HCG22, HACE1, PRKRA, SPEF2,
LOC100294145, NELFE, SAE1, AK5, SUMF1, MSH5, MPHOSPH9, MYNN, SNHG28, TMEM39A, CLSTN2, SYK, GRB10, ARHGEF10, GPC5, PVR, ZNF433, KIF21B, VAV2, TRIM31, KANK1, MUCL3, LINC01551, ASAP1, PDZRN4,
CSMD1, LEKR1, NDFIP1, DNAJB11, RAPGEF5, RPL5, RREB1, RELN, FCRL3, NRXN1, MOG, C1GALT1, ALPK2, TRIM2, EGFL6, CHST12, PLCL2, NLRP11, CARMIL1, SLC24A3, TIAM1, TOGARAM2, TLL1, PCSK5, YWHAG,
MET, AXDND1, OPCML, TG, KPNB1, IL12A, LOC100506023, NCKAP5, GPR75-ASB3, SAMD12, VTI1A, POPDC3, POU2F3, FHIT, DDX39B, IMMP2L, HSDL1, ETV6, CDH18, PCDH7, DYSF, DIPK1A, ELMO1, ERBB4, PHACTR2,
HS6ST3, TRIM10, HDAC9, SDCBP2, NXN, TBC1D4, CLDN14, RNF213, PARD3B, TNKS, SMAD3, EFNA5, APBB1IP, MCTP2, CNDP2, GRM7, DGKQ, DPPA2, PKIA, HEMK1, RBMS3, CCHCR1, MAML3, GATC, CYFIP1,
NKAIN2, ALDH1A2, EVA1A, HSD17B2, CD300A, ZNF423, NSD1, CASK, COL27A1, SLIT3, NPHS2, DENND1A, ERG, TGFBR3, LRRC4C, PSORS1C2, ANKRD26P3, GRIK1, NRG1, GALNT17, CTNND2, STX8, E2F5, MAGEB10, TNP2,
RBFOX1, TRAPPC9, ST6GALNAC3, LOC388210, CACNA2D1, CPVL, MUC22, PTCHD1-AS, CPE, KSR2, ARHGEF12, CADM2, MUC21, SYN3, ZBTB20, CRACD, CPNE4, AACS, RIN2, BABAM2, ARHGEF3, TRIM26, ASB3, APOM, DNAAF4,
A2ML1, PLXNA2, CNTN6, ROBO2, OSBP2, NCF4, IL6, EPHA6, SFSWAP, LOC158435, RPS6KA1, ARHGAP17, PPP3CA, ZFP69, IL7, RAB3B, HNRNPLL, RRP1B, ALK, ARMC9, GFI1, AGBL1, KDM4C, TSPAN16, IRAK2,
GRIK4, GIMAP1-GIMAP5, DSCAML1, NOL10, TENM4, CENPM, AGPAT1, CHODL, RSPO2, NPAS3, C1QB, SUSD3, DOCK2, SORBS2, CADPS2, FBXO32, USP8, HPGDS, DNM3, LRRK1, UNC5B, PTGER3, CTNNA2, ICAM3, PDZD2,
CDH11, TTYH2, IL12RB2, HAPLN1, COL25A1, PAK5, TAFA1, MXD1, HDGFL3, DIAPH1, CYB5B, LOC440600, KLRB1, DSCAM, STK39

Link: http://jjwanglab.org/gwasdb/gwasdb2/gwasdb2/go_trait/HP:0000889
